Organism: Homo sapiens
Source: Human Protein Atlas

Genes (696):
DNAI3, GRM5, CFAP58, WDR38, LDLRAD1, CFAP161, TFAP2A, LRRC71, ALX1, HAGHL, C11orf97, CFAP206, PPOX, C7orf78, CNTN3, SIX4, SERPINB11, CCNO, RHEBL1, CHRNA9, RABL2B, DTHD1, SLC34A3, CFAP157, BAIAP3,
TTC16, CLIC6, OTX1, TP63, TMEM232, TOGARAM2, PLPP2, KIF19, ZFHX2, GPR162, PCSK4, KLK12, EFCAB10, RIIAD1, FANK1, DYNLT2B, TMEM270, KLHDC9, LRRC63, TIGD4, SPEF2, CFAP46, KIF27, HHLA2, RPGRIP1L,
LRRC26, PIERCE1, FABP6, LCA5, FAM216B, GABRP, ZBBX, CLCA2, CROCC, CCDC30, SPATA4, TRIM31, CTXN1, CFAP70, MORN3, DNAH6, ZNF473, KCNRG, C20orf96, CFAP53, RAB3B, LRRC49, WDR90, NELL2, LRGUK,
ERICH3, NWD1, TEKT1, CIMAP3, CFAP263, DNAJA4, HOATZ, CFAP74, LEKR1, DRC1, CFAP90, EFCAB12, TMCO5A, KIF24, C7orf57, PRR18, EML6, CACNG6, TTLL10, GBP6, KIF6, CFAP44, B9D1, VWA3A, CNTN5,
PCDHB1, PRMT8, EFHC1, DYNLRB2, ARMC2, UNC79, SCGB2A1, FYB2, C1orf87, VWA3B, TUBA4B, HSD17B13, TTLL13, GARIN5B, HRK, OXTR, CAPS, IFT81, ZNF440, CERKL, CIBAR2, ODAD1, DRC8, PTRH1, CNGA4,
LYPD6B, FLACC1, LRRC46, DNAH5, CFAP57, SPA17, FBXL13, ZFR2, CCDC40, WRAP53, DNAAF6, LMNTD1, UBXN10, NEK10, CCDC170, CWH43, FBXW10, DZIP1L, CCDC181, DRC2, PPIL6, CETN2, TRIM29, TCP11X2, WDR54,
NEK5, LRRC10B, CCDC78, ZNF487, CFAP77, LCA5L, CHD9NB, MYB, BARX2, ZMYND12, ARHGAP39, FBXL2, PACRG, KRT40, LMLN, ABCA13, TP53AIP1, LGSN, CYP2W1, MCIDAS, LRRC4, POU2AF2, RAB36, AK8, PSENEN,
PLEKHS1, TTLL6, CNIH2, FNDC11, IQUB, PKIB, TMEM231, MORN1, TTC21A, SPATS1, IQCH, DPCD, RBM20, MAPRE3, MAP6, CFAP119, TRIM17, DRC9, CSMD1, LRRC56, FOXN4, C6, TCTN2, DRC10, MLF1,
ARX, FHOD3, C2orf81, C10orf53, ACSBG1, DNAI2, NME5, CFAP299, CFAP141, MNS1, STK33, ST6GALNAC1, SPAG17, BCO2, CIMIP5, C16orf46, GJB7, HMGA2, SCGB3A1, GIPR, KRT17, NPHP1, HCN4, RNF224, USP43,
RSPH10B2, ENKUR, NRG4, ZDHHC1, STOX1, ARMH2, DNAL1, ADGB, ANKRD45, ANKK1, RGS22, C22orf23, CFAP126, RNF183, WFDC6, DAW1, NUP62CL, WNK2, GPX2, CCNA1, CFAP20DC, TTC23L, RIBC2, DNAH10, SLC52A1,
INTU, TCP11, LKAAEAR1, PAX9, DOC2A, DNAAF1, CABCOCO1, DNAI7, ZNF273, CCDC74A, STPG1, CYP4X1, ADGRA1, ACBD7, PPM1E, KIAA0319, CRACR2B, MEIG1, C11orf16, SCGB1A1, DNAAF4, CFAP43, ZC2HC1C, FAM227A, DRC12,
MS4A8, SANBR, DYNC2H1, TMPRSS4, PLPPR3, POU2AF3, UROC1, CYP2A13, C22orf15, SPMIP6, CCDC13, IQCK, ADH6, EFHB, CCDC180, DNAI1, CCDC157, UBXN11, IFT56, FOXJ1, RHPN1, CHST5, LRRC23, PROM1, SPAG8,
TCTN1, GMNC, MAP7D2, CCDC60, VWA7, RSPH10B, LRRIQ1, GSTA3, CLXN, PCYT1B, ANKFN1, MAK, MUC5AC, CCDC138, CALML4, ERLN, COL28A1, CRISP2, MAPK15, TRIM55, MORN5, CCDC74B, RSPH1, SPATA6L, PLEKHG4B,
TP73, SLC9C2, DCDC2B, ZSCAN1, NPM2, CCDC190, PSCA, OMG, SIAH3, LRRC9, MRLN, PRSS12, CFAP184, FAM221B, NSUN7, CGB7, EFHC2, IFT172, BTG4, PZP, RSPH9, HS3ST6, OSBPL6, C10orf95, SPAG6,
ROPN1B, PTPRT, CCDC33, KIF9, EPN3, ESPN, CDC20B, KCNJ16, TSNAXIP1, SAXO2, PRR29, NME9, DRC5, NXF2B, CFAP300, ALOX15, STOML3, DNAH1, CCDC175, HHATL, SPACA9, FUZ, IL5RA, CCDC187, CCDC146,
CCDC17, VTCN1, CLCNKA, SEC14L3, RHOV, MKS1, CFAP92, IFT27, SRCIN1, TEKT4, SNTN, DNAH12, CHST6, STMND1, ECT2L, STK36, CFAP52, ESRRG, SPATA18, PLEKHG7, MORN2, FAM229B, ZNF19, WDR49, CYP2F1,
CFAP107, TGM3, NHLRC4, IFT38, TMEM234, SUSD4, TPPP3, C21orf58, CFAP61, CYP2J2, ERN2, SLC5A5, C6orf52, BMPR1B, LRRC73, MYCBPAP, SACK1A, ODAD3, CFAP144, FRMPD2, SLC23A1, IFT22, TTC34, MIPOL1, ANKUB1,
USP6, DRC4, TCF24, PIERCE2, HYDIN, ZNF475, MAP3K19, AXDND1, SPATA17, GSTA1, CIMIP1, FBXO36, MSMB, KLK13, SERPINB3, MROH9, LRRC74B, SACK1F, NEK11, MEPE, ERICH5, ODAD2, TEKT2, CFAP97D2, BEST4,
RP1, LRRIQ3, CAPSL, CFAP54, ATP12A, CHST9, IQCC, WDR93, DCDC1, CDHR2, C14orf39, GYG2, VSIG8, ANKMY1, TAT, KATNIP, CLDN8, CFAP73, DIO1, SOX2, DYDC2, ALDH3A1, PGLYRP4, PPP1R36, HNF1A,
CFAP99, C1orf141, CFAP45, CCDC160, B3GALT5, CFAP210, DNER, PPP1R16A, FAM81A, DEGS2, TTC29, BPIFB1, TEX26, ZNF474, DEUP1, KIAA2012, MGAT4D, RSPH4A, IFT54, LPAR3, SLC4A11, KCNH3, APOBEC4, CNGB1, CLDN16,
ADH7, MUC16, SPIRE2, ENO4, ENKD1, RIBC1, LRRC34, CD24, GJB5, ANKRD66, DNAH3, KCNMB2, SOWAHA, GRIN3B, FSIP1, ARHGEF33, GAS2L2, LRRC43, NGEF, HNF4A, ARMH1, CIB1, CFAP96, CES4A, ZMYND10,
SLC27A2, CATIP, AGBL4, FER1L5, RABL2A, CP, DNALI1, KLK14, CIMIP2B, TRPV4, MUC5B, TTLL9, PPP1R42, PNMA8C, SLC4A8, HCAR1, KATNB1, CEP126, DNAH2, FBXO15, KLHL32, CATSPERD, ODAD4, DNAAF8, DNAH11,
AGBL2, TEKT3, DNAAF3, DYDC1, PRR15, ZNF497, BBS5, FAM81B, EYA1, SPAG16, CD164L2, SLC44A4, ICA1L, CIMAP1B, CLEC19A, BBOF1, TMEM67, RSPH14, FHAD1, C1QTNF8, TSGA10, EFCAB6, C6orf118, VWA5B2, TNS4,
OSCP1, CDHR4, SYT8, DRC3, GRM7, RFX3, FER1L6, C9orf43, CCDC89, FAM47E, DYNLT5, SDR42E2, MOK, ZNF214, SAMD15, MUC4, DNAJB13, DNAH7, SPATA33, CIMIP6, P4HTM, SLITRK6, UGT1A6, DRC7, CCDC81,
ATG9B, KIF21A, TMEM190, IRS4, PIP, LRRC51, MDH1B, AKAP14, DRC11, TAGLN3, CDHR3, UGT1A7, CFAP91, MYLK3, TSPAN1, AK7, LRRC18, CFAP251, PLG, ANKRD18B, GLB1L2, CFAP47, SPEF1, SRGAP3, SMIM5,
SMKR1, TSPAN19, EFNB3, KATNAL2, ANXA13, SRD5A2, TNNI3, CCDC191, SACK1B, NAT1, CFAP276, CCDC39, SAXO4, CCDC148, SERPINA6, DNAI4, CNGA3, CROCC2, CYSRT1, SIX3, DLEC1, TEX9, DYNLT4, CAPS2, BPIFA1,
TMEM212, FMN2, MAT1A, ELL3, TGFBR3L, IFT88, AK9, SIX1, LIAT1, DENND6B, BCAS1, DZIP3, CCDC57, CFAP65, CIMIP2C, UGT1A1, CLBA1, ANKDD1B, FBXW9, GSTA2, IQANK1, MAPK10, IFT46, SMIM31, CCDC24,
SLC22A4, SERPINI2, PIH1D2, CYP24A1, DNAH9, CFAP95, ROPN1L, CYP2A6, ELAPOR1, TDRP, ARMC3, LRRC74BNL, EPPIN, DZANK1, CC2D2A, CFAP298, HNF4G, CFAP100, MARCHF10, DNAAF11, TMEM52

Gene class: Lung - Respiratory ciliated cells (cell type enriched in tissue)
